combined oxidative phosphorylation defect type 11
Homo sapiens, GenCC gene-disease validity submissions

Identifier: MONDO:0013969

Genes (1):
- RMND1 (required for meiotic nuclear division 1 homolog): moderate (autosomal recessive, Ambry Genetics); strong (autosomal recessive, Labcorp Genetics (formerly Invitae)) PMID:25058219 PMID:26395190; supportive (autosomal recessive, Orphanet) PMID:23022098 PMID:23022099; strong (autosomal recessive, G2P) PMID:23022099; 1 more
